# ZSCAN25 (zinc finger and SCAN domain containing 25)

Organism: Homo sapiens
Source: ChEA3 tissue library, fibroblast
Content: genes co-expressed with the factor in samples of this tissue

Co-expressed genes (300):
JRK, OLA1P3, YBX1P3, RP11-310N16.1, PTP4A2, TNPO3, CDK5RAP1, HNRNPA1P67, FGF13, RP3-340B19.2, SYTL4, ACTL11P, LCA5L, LGSN, RP11-96C23.11, FAM209B, LYPD5, ADRA1A, PDE1B, VDAC1P4, CAMKMT, RP11-64B16.2, RP11-208P4.1, USP9YP4, RP11-567M21.3,
ZFP14, FKBP14, GRHL1, MTATP6P27, RP11-481K16.2, CASP16P, CEACAM8, RBMX2P3, LA16C-431H6.6, EIF1, CA5A, AGAP12P, GOLGA8R, BDH1, FAM78A, AC019109.1, CSNK1E, ADAMTSL2, FAAP20, LCN15, RP11-77H9.1, MSI1, SGTB, LDLRAD1, FFAR2,
ZRANB3, RPS13P2, SPRYD7, LRRC37A2, FTLP6, LRRC49, KLK2, NWD1, RILPL1, SCRG1, POU6F1, LYZ, RIT1, ATP1B4, ABCC6, PRAM1, A4GALT, FAM228B, KLRD1, FRRS1L, MAGI2, CA13, TCHP, NFYC, TOP6BL,
AIRIM, SLC6A20, EMC3-AS1, KLHL27, HSPE1P10, VPS11, PHOX2A, CSPG4P12, C1orf167, UBAP2, ACAD8, TVP23C, ZGRF1, GALNT9, TMPRSS11BNL, NOS1, MYOZ3, RP11-15G8.1, FAM186A, BRD2, RP11-124D2.7, TMEM145, SLC26A8, TSLIG3C, DIS3L,
TRIM16L, CCDC62, ZBTB3, PRR13P5, FTLP2, MTO1, LINC00933, B3GNT5, RNASEH1, CCDC122, PPP1R37, ZNF90, TRABD2A, RPL23AP57, CCDC125, MRI1, ZNF431, APC2, GATAD1, PUS1, RP11-480I12.9, RP11-809N15.3, RHOXF2, TMEM266, E2F2,
LYRM7, DNAI4, C8orf48, CRYGS, PANO1, RPS6KA5, FAAP24, SLC2A5, RP11-231P20.6, GPR37L1, SLC36A3, PLA2G6, VDAC3, RNF125, TMEM78, CDH17, KIN, WDPCP, PTGES3L, HOOK3, METTL21A, L3MBTL2, CLDN16, ZC3H12B, SPN,
GLCCI1, ELF2, ADAMTSL3, HEATR3, LCN12, WTIP, HNRNPR, RP11-624J6.2, ZNF788P, KLHL26, C15orf40, KCNK3, FRK, SLC52A1, ZMYND10, PIF1, MAP3K13, ZNF549, INPP5B, BCORP1, KCNB1, NOPCHAP1, RP11-234A1.1, RDH13, PARP15,
KLK10, POU5F1B, FAM161B, FAM221A, CYP4B1, SMIM14, KIAA1328, EXOC3L2, GOSR1, ZNF793, RPS11P6, DUSP28, NIBAN3, ZSCAN12, APOL6, ZNF8, CYP3A5, DNAJB5P1, ADARB2, ZNF785, KHDC1, CCDC171, ASRGL1, FCF1, CLNK,
CFLAR, PTPN3, ZNF264, L2HGDH, SYTL1, ZNF557, MORC4, GREB1, FTO, SIRT7, RP11-10O17.1, XKR9, ACOT11, CASP10, TMEM212, NNAT, FAM241A, SLC35F5, ATP5MF, RPS6KL1, ZNF808, KYNU, DPY19L2P2, SFXN2, AGAP9,
GFOD3P, MRPL46, CDC42EP3P1, TVP23B, CYSLTR1, PGA3, KLHL20, CFAP69, SMG1, RP11-111H13.1, CPAMD8, RASEF, ZNF562, RPAIN, C5AR2, SULT1B1, ZNF506, LRRC57, MTRFR, RP11-192H23.4, HCAR1, U2AF1, SLC23A3, CCDC144BP, RP11-153M7.3,
RP11-437B10.1, C4orf36, RABGAP1L, XKR4, HYCC2, SMAD2, SLC60A1, FAM149A, LAMP3, CFAP119, METTL22, KANSL1, ASB3, AACS, EPC1, DMAC2L, ATAD5, HELB, ORC6, BST1, SSBP2, TRPM8, WDR7, HLA-DQA1, ACBD7,
ARPIN, IER5, PEAK3, CDHR4, CFI, ZNF850, ZNF275, PCDHA4, POLR2J3, TMEM68, INTU, RP5-961K14.2, KPNA5, CFAP54, CTD-2521M24.4, ZNF519, ASTN2, APOBEC3G, DNM1P51, PRKX, CLK3, CNKSR3, GSDMA, ZBTB8B, LLPH
